Organism: Homo sapiens
Source: Human Phenotype Ontology gene annotations

Genes with this phenotype in their diseases (4):
- ABCG8 (ATP binding cassette subfamily G member 8): sitosterolemia 1 (OMIM:210250)
- APOE (apolipoprotein E): Dysbetalipoproteinemia (ORPHA:412, frequent)
- CYP27A1 (cytochrome P450 family 27 subfamily A member 1): cerebrotendinous xanthomatosis (OMIM:213700)
- LMF1 (lipase maturation factor 1): lipase deficiency, combined (OMIM:246650, 1/1)

Phenotype: Tuberous xanthoma
A type of xanthoma characterized by a nodular form. Tuberous xanthomas are firm subcutaneous nodules,whereby the overlying skin can have red or red-yellow color changes.
Identifier: HP:0031290
Parent terms: is a Xanthomatosis
